Organism: Aspergillus nidulans FGSC A4
Source: Gene Ontology annotations
Aspect: molecular function
Evidence codes: IBA biological aspect of ancestor

Genes annotated directly (1):
- ANIA_00183 (flavin adenine dinucleotide pyrophosphatase): enables, IBA

GO term: FAD diphosphatase activity
Catalysis of the reaction: FAD + H2O = AMP + FMN.
Identifier: GO:0047884
Synonyms: FAD pyrophosphatase activity; FAD pyrophosphohydrolase activity
Parent terms: is a dinucleotide phosphatase activity
